Organism: Homo sapiens
Source: ChEA3 tissue library, brain
Content: genes co-expressed with the factor in samples of this tissue

Co-expressed genes (300):
RP11-480D4.4, RP11-397E7.4, ZNF33CP, FGF14, SFXN3, ATP6V1B2, RTN4, PRKAR1A, CGB3, CAMSAP2, CTB-60B18.6, PTPN11, CTB-60B18.10, PJA2, FAM168A, BCAS2P3, OPA1, SERINC1, CPD, RP11-193F5.4, ATP6V1A, PREPL, RB1CC1, EIF4A2, HLA-DRB6,
CPEB2, RP11-831F12.3, RAB6A, MBNL2, SYT11, RLIM, CGB1, KIF5C, GATM, CPE, CLASP2, GLUD1, SLC25A5P7, ZYG11B, KBTBD11, CLIP4, RP1-154J13.2, UBL3, SARAF, BTBD1, CYRIA, RNF11, EPS15, PPM1A, NDFIP1,
IL6ST, PPP2CA, MAPK1, NR1D2, PRNP, CDC50A, ZNF25, UHMK1, SPTBN1, AKAP11, KLF9, CNTN1, CHIC1, SECISBP2L, DNM3, FAM199X, PRKACB, ANKRD46, PPP3R1, TMOD2, YWHAG, GAD2, SCARB2, G3BP2, AKT3,
ATP9A, HYOU1, BIRC6, UBQLN1, TRIM9, SEC24A, PRKCE, PURB, GABARAPL1, OPCML, GLS, ITGAV, MYO5A, ASTN1, RAP2A, INPP5F, PIP4K2B, CLCN4, HPCAL4, NAPB, EPB41L3, INPP4A, OPTN, DNAJC6, RPF2P2,
SPTAN1, MAP3K5, ADAM22, NEBL, MTURN, DYNC1LI2, FAM169A, HIPK3, HLF, LMBRD2, SORBS1, CLTC, ATP2A2, SORL1, GTF2IP4, RAPGEF5, TMED7, ZNF365, SUSD4, SPARCL1, AK5, ARHGEF12, CADM2, RAB6B, LONRF2,
PRUNE2, DTNA, GOLGA8VP, CUL4B, PSD3, DLG2, CHN1, ATP8A1, ENDOD1, CDYL2, RTN3, DKK3, ARHGEF9, KIF1B, TRIM2, CPEB3, PNMA2, TLCD4, GPR158, SCRN1, LANCL1, REPS2, ST8SIA3, KCNA2, PCDH1,
UBC, KLC1, NRK, SYT13, NR3C2, ACSL3, NIPA1, STXBP5, CALM1, DYNC1H1, NAP1L2, GUCY1B1, YWHAH, PICALM, TACC1, VPS13D, GABBR1, FEM1B, CMTM4, GABRG2, DLGAP1, SV2B, SPTBN2, GUCY1A2, GARIN4,
KCNH1, SYN2, UNC13A, RORA, PDE4DIP, BMPR2, SLC60A1, ARFGEF3, NCKAP1, LNX1, PAFAH1B1, LSAMP, MTPN, LHB, PPP2R5B, TNR, EFR3A, RGS4, MOAP1, JAK2, SHC3, GAS7, APP, IGIP, DOCK9,
GABRB2, SGTB, ABHD2, CLCN3, RUFY3, GABRG1, SERPINI1, PDE8B, IDS, C11orf87, PLEKHB2, CYP4F23P, SNAP25, ITPR1, CRY2, RIMS3, LRRTM2, NECAP1, PPM1H, TM9SF3, LDHAP4, SCN2A, PPP1R16B, VSNL1, GOLGA5,
LPGAT1, NMNAT2, NAP1L3, FAM8A1, FRMPD4, MARF1, SETP16, DCLK1, CCSAP, GPM6B, WDR47, ADD1, NDFIP2, GABRA2, PPP2R2C, VXN, CAMK1D, BRINP2, FUT9, FAM131B, ADD3, ZNF91, KIF5B, SNAP91, ANK2,
KCNQ5, KIF1A, PEX5L, NSF, SLC9A6, GNB1, TMEM170B, NRN1, SGIP1, CTNNA2, XK, DYNC1I1, JADE2, NCS1, PITRM1, AJAP1, RP11-563H6.1, PLPPR4, NDRG4, ARF3, MAP1A, KIAA0513, FRRS1L, ATP1A1, RP11-667F9.1,
CLSTN1, PNMA8A, NKAIN2, NALCN, SLC46A3, WDFY3, ZDHHC17, GABRA1, MPRIP, SCG3, ATP2B2, RELCH, ARHGAP20, HSPA12A, RNF180, AARS1, GPD2, STX7, NEGR1, IPCEF1, CDK14, JMY, GDI2P2, ARHGEF7, SLC1A1

Transcription factor: GZF1 (GDNF inducible zinc finger protein 1)
